microRNA set: RP11-472B18.2
Species: Homo sapiens
Database: miEAA, NPInter precursor

microRNAs (2):
hsa-mir-181c hsa-mir-181d
